Organism: Rattus norvegicus
Source: Rat Genome Database, Mammalian Phenotype annotations

Genes whose perturbation gives this phenotype (1):
- Lrrk2 (leucine-rich repeat kinase 2): PMID:23799078

Phenotype: decreased circulating bilirubin level
reduced concentration in the blood of the bile pigment bilirubin, normally found in the liver and in red blood cells
Identifier: MP:0005635
Synonyms: hypobilirubinaemia; hypobilirubinemia; reduced circulating bilirubin level
Parent terms: is a abnormal circulating bilirubin level
